Disease: nonphotosensitive trichothiodystrophy
Species: Xenopus tropicalis
Database: Alliance of Genome Resources disease annotations
Description: A trichothiodystrophy characterized by absence of extreme sensitivity to UV radiation.
Identifier: DOID:0111867
Synonyms: ABHS; Amish Brittle Hair Brain Syndrome; Amish Brittle Hair Syndrome; BIDS; BIDS BRITTLE HAIR-IMPAIRED INTELLECT-DECREASED FERTILITY-SHORT STATURE SYNDROME; BIDS Syndrome
Parent terms: is a trichothiodystrophy
Child terms with annotated genes: nonphotosensitive trichothiodystrophy 4 (1); nonphotosensitive trichothiodystrophy 8 (1); nonphotosensitive trichothiodystrophy 9 (1); nonphotosensitive trichothiodystrophy 5 (1); nonphotosensitive trichothiodystrophy 7 (1); nonphotosensitive trichothiodystrophy 6 (1)
Evidence codes: IEA electronic annotation

Associated genes (3):
- tars1 (threonyl-tRNA synthetase 1): implicated via orthology, IEA based on THS1 (Sce)
- tars2 (threonyl-tRNA synthetase 2, mitochondrial): implicated via orthology, IEA based on THS1 (Sce)
- tars3 (threonyl-tRNA synthetase 3): implicated via orthology, IEA based on THS1 (Sce)

Further genes annotated to more specific terms (5):
- aars1 (alanyl-tRNA synthetase 1)
- gtf2e2 (general transcription factor IIE subunit 2)
- mars1 (methionyl-tRNA synthetase 1)
- mplkip (M-phase specific PLK1 interacting protein)
- rnf113a (ring finger protein 113A)
